# Telangiectasia, Hereditary Hemorrhagic, Type 1

Organism: Homo sapiens
Source: DisGeNET, all sources
Class: Disease or Syndrome

Score 0.3 or more (3):
ENG ACVRL1 GDF2

Score below 0.1, mostly text-mined (5):
PIK3CA PIK3CB PIK3CD PIK3CG TGFB1

UMLS: C4551861
